Organism: Mus musculus
Source: miEAA, GO Annotations indirect mature

microRNAs (36):
- mmu-miR-3087-3p
- mmu-miR-302a-3p
- mmu-miR-24-3p
- mmu-miR-291a-3p
- mmu-miR-30a-5p
- mmu-miR-3085-3p
- mmu-miR-1896
- mmu-miR-3064-5p
- mmu-miR-362-5p
- mmu-miR-5125
- mmu-miR-291a-5p
- mmu-miR-546
- mmu-miR-302b-3p
- mmu-miR-30d-5p
- mmu-miR-302d-3p
- mmu-miR-129-1-3p
- mmu-miR-3470b
- mmu-miR-3106-5p
- mmu-miR-30c-5p
- mmu-miR-340-5p
- mmu-miR-5101
- mmu-miR-129-2-3p
- mmu-miR-150-5p
- mmu-miR-295-3p
- mmu-miR-105
- mmu-miR-30e-5p
- mmu-miR-30b-5p
- mmu-miR-3110-5p
- mmu-miR-3471
- mmu-miR-291b-5p
- mmu-miR-713
- mmu-miR-294-3p
- mmu-miR-384-5p
- mmu-miR-1194
- mmu-miR-653-5p
- mmu-miR-5127

microRNA set: serotonin secretion by mast cell (GO:0002552)
